Candida Squalene epoxidase (Candi ERG1)
Therapeutic Target Database, successful target

Gene: Candi ERG1
Synonyms: Candi Squalene monooxygenase; Candi Squalene epoxidase; Candi SE
Function: Catalyzes the stereospecific oxidation of squalene to (S)-2,3-epoxysqualene, and is considered to be a rate-limiting enzyme in steroid biosynthesis.

Drugs by highest clinical status
Approved: Terbinafine (modulator); Butenafine (modulator)
